Organism: Homo sapiens
Source: Enrichr library GTEx Aging Signatures 2021
Set type: genes differentially expressed between older and younger samples
Resource: https://gtexportal.org/

Up-regulated or higher (250):
A1CF, AARD, ACMSD, ACTN3, ADAMTS14, ADH1A, AGR2, AGXT, AHSG, AKR1C4, ALB, ALPK2, ANGPTL3, ANKRD20A11P, APCS, APOC3, APOH, ATF3, AUTS2, B3GAT1, B3GAT1-DT, BAAT, BNIP3P25, BNIP3P40, BOD1L2,
C11orf40, C8A, C9, CACNA1G, CADPS, CARMIL3, CCL16, CCL3, CCL4, CD5L, CD69, CD70, CFHR2, CIMAP2, CLEC4F, CNTN4, COL26A1, CPS1, CRP, CXCL8, CXCL9, CYP2B6, CYP2C18, CYP2C9, CYP3A4,
CYP4F11, CYP4F29P, CYP8B1, DDX11L9, DGKK, DNAI3, DNAJC22, DPYS, DTHD1, DUOX2, DUSP10, DUSP2, DUSP4, DUSP5, EGR2, ENTPD2, EOMES, ERICH3, F2R, F2RL2, F9, FABP1, FAM25A, FCRL6, FEZ1,
FGA, FGB, FGG, FGL1, FIGN, FOXA1, FTH1P22, FZD10, GAL3ST2, GC, GJB2, GLP1R, GLYAT, GPX8, GREM2, GSG1, GZMB, GZMH, H1-3, H1-5, H2BC19P, H2BC26, H2BC3, HABP2, HAO1,
HEATR9, HILPDA, HMGB4, HRG, HUS1B, IFNG, IGFBP1, IGSF21, INSRR, JAG2, JUN, KCNT2, KIR2DL3, KIR3DL1, KIR3DL2, KIR3DX1, KLK13, KNG1, KRT24, KRT86, LAG3, LGR6, LIF, LIF-AS2, LIM2,
LINC00261, LINC00298, LINC00943, LINC00996, LINC01398, LINGO2, LIPF, LOC100134391, LOC101928389, LOC101929109, LOC102723313, LOC102724428, LRFN2, LY6K, LYPD2, MAB21L4, MAT1A, MCOLN3, MET, MMP23B, MMP26, MT1L, MUC17, MYBL1, NCAM1,
NLGN4Y, NR4A1, NR4A1AS, NR4A2, NR4A3, OR51A10P, OR51A5P, OR51A7, OR51A9P, OR51B2, OR51B3P, OR51B4, OR51B6, OR51B8P, OR51C4P, OR51D1, OR51G2, OR51M1, OR51N1P, OR52A1, OR52N1, OR52N5, OR52R1, OR56A3, PADI1,
PAH, PAX9, PCDHGA2, PCDHGB6, PKIA-AS1, PKLR, PLAU, PLG, PLIN2, PPP2R2C, PRF1, PRM1, PRM2, PRSS23, PRSS30P, PTGDS, RGS1, RGS9, RHCG, RN7SL105P, RN7SL263P, RN7SL368P, RN7SL381P, RN7SL472P, RN7SL566P,
RNF128, RPL13AP12, RPL7AP21, RPL7AP27, RPL7AP42, RPS18P14, RPS2P15, S1PR5, SAA1, SAA2, SAA4, SACK1A-AS1, SCD5, SCGB1A1, SDS, SEPTIN7P12, SERPINA6, SH2D2A, SHANK2, SLC25A21, SLC4A4, SLED1, SMCP, SNORA48, SNORD14E,
SPATA3-AS1, SPINK1, SPRR2A, SPRR2D, STAT4-AS1, SULT2A1, SYTL5, TAT, TDRG1, TFF2, TGFBR3, TMPRSS11B, TMPRSS11E, TNFSF9, TPSAB1, TPSB2, TPSD1, TRHDE, TUBA3C, UGT2B4, UICLM, ULBP2, VCAM1, ZBTB20-AS1, ZNF295-AS1

Down-regulated or lower (250):
ABHD12B, ACBD7, ACP3, ACSM4, ACSS3, ADAMTS3, ADGRG2, ADGRG3, AIF1, ALPL, ANKRD34B, ANOS1, ANXA3, AP3B2, AQP9, ARMH2, ASIC1, AVIL, BASP1-AS1, BATF2, BMX, BST1, BTNL8, C2CD4B, C4BPA,
CA4, CATIP-AS1, CBLL1-AS1, CCNA1, CCR2, CCR9, CD163, CD177, CD248, CD300LD, CD300LF, CDA, CEACAM4, CHST13, CKLF, CLEC12A, CLEC12B, CLEC4D, CLEC4E, COL8A2, CPA5, CRISPLD2, CSF3R, CSTA, CXCR1,
CYP17A1, CYP19A1, CYP1B1-AS1, CYYR1, DAAM2, DAAM2-AS1, DACH1, DCAF4L1, DGCR5, DHRS9, DNAAF4, DNAI4, DSC2, DYTN, FAM169BP, FAM170B, FAM90A1, FES, FFAR2, FFAR3, FGF13, FGF13-AS1, FLJ46284, FOLR3, FPR1,
FRAT1, FZD9, GAPT, GATD3, GCA, GPA33, GPR27, GPR42, GPR83, GRB10, H3P36, HAVCR1P1, HHEX, HOXA9, HPGD, HRH2, IFT70B, IGSF6, IL1R1, IL1R2, IL1RN, INHBB, IRAG1, IRAG1-AS1, ITGA7,
JAML, KBTBD7, KCNH3, KCNH7, KCNJ2, KCNMA1, KLF14, KREMEN1, KRT23, LCN8, LEF1-AS1, LGSN, LIAT1, LILRA5, LILRB2, LIN7A, LINC00671, LINC01337, LINC01342, LINC01506, LINC01700, LINC01993, LINC02207, LINC02285, LINC02288,
LINC02908, LIPM, LIPN, LOC100128770, LOC100129734, LOC100130550, LOC100421273, LOC100422687, LOC100507642, LOC100996318, LOC101929140, LOC102723475, LOC102723701, LOC105369203, LOC105370969, LOC105373780, LOC646588, LPCAT2, LPP-AS2, LRRC4, LRRN1, LRRN3, LSMEM2, MAFA-AS1, MANSC1,
MAP3K2-DT, MCEMP1, MGAM, MGAM2, MINDY4B, MIR223HG, MIR3150BHG, MMP8, MYBPC3, NECAB1, NECAB2, NETO1, NLRC4, NLRP12, NOG, NR2E1, NSUN7, NUAK2, OLAH, OLFM4, OR52B3P, P2RX1, P2RY13, PAX8-AS1, PCSK9,
PDE6H, PDGFC, PHF24, PIERCE2, PIK3CD-AS1, PLAC9, POU5F1, PPM1H, PRDM5, PTAFR, RAB32, RASGRP4, REELD1, REG4, ROM1, ROPN1L, RPL18AP4, RPS23P10, RPSAP22, RSPH14, S100A12, S100A5, S100A8, S100A9, S100P,
SAMD15, SCAT8, SCN3A, SDR42E1P5, SERPINE3, SFRP5, SGMS2, SHOX2, SIGLEC14, SIRPB2, SLC22A4, SLC40A1, SLC5A9, SLCO4C1, SPINK8, ST3GAL6, ST6GALNAC3, STEAP4, SULT1B1, SYCE3, SYCP2, TAS2R40, TCL1B, TDRD9, TGFA,
TGM5, TIMP4, TLR8, TM4SF20, TMEM119, TMEM169, TMEM272, TMEM92-AS1, TNFAIP6, TRIM71, TRIQK, TRPV6, TSPAN16, TSPAN2, TUBA1A, UPK3B, VNN1, VPS13B-DT, VSTM1, XKRX, ZDHHC19, ZFP57, ZNF229, ZNF443, ZNF667-AS1

Gene list: GTEx Blood 20-29 vs 50-59
